# obsolete peptidyl-pyrromethane cofactor linkage

Organism: Nakaseomyces glabratus CBS 138
Source: Gene Ontology annotations
Aspect: biological process
Evidence codes: IEA electronic annotation

OBSOLETE. The covalent binding of a pyrromethane (dipyrrin) cofactor to protein via the sulfur atom of cysteine forming dipyrrolylmethanemethyl-L-cysteine.

Genes annotated directly (1):
- CAGL0J09680g: acts upstream of or within, IEA

Identifier: GO:0018160
Synonyms: peptidyl-pyrromethane cofactor linkage via dipyrrolylmethanemethyl-L-cysteine
